Disease: Testicular Neoplasms
Species: Mus musculus
Database: Rat Genome Database disease ontology annotations
Description: Tumors or cancer of the TESTIS. Germ cell tumors (GERMINOMA) of the testis constitute 95% of all testicular neoplasms.
Identifier: DOID:9004207
Synonyms: neoplasm of testis; Rete Testis Tumor; Rete Testis Tumors; Testicular Neoplasm; Testicular Tumors; testis neoplasm
Parent terms: is a testicular disease; is a Male Genital Neoplasms; is a Endocrine Gland Neoplasms
Child terms with annotated genes: testicular cancer (172); Testicular Germ Cell Tumor (180); Testicular Teratoma (1)
Evidence codes: IAGP association of genotype and phenotype; IEP expression pattern; ISO sequence orthology

Genes annotated directly (19):
- Alox12 (arachidonate 12-lipoxygenase): ISO PMID:14767568
- Atf7ip (activating transcription factor 7 interacting protein): ISO from CTD PMID:20543847
- Bap1 (Brca1 associated protein 1): ISO from CTD PMID:25231345
- Ccna1 (cyclin A1): ISO PMID:15800920
- Ccnd2 (cyclin D2): ISO PMID:15800920
- Cdkn1b (cyclin dependent kinase inhibitor 1B): IEP PMID:11376116
- Dmrt1 (doublesex and mab-3 related transcription factor 1): ISO from CTD PMID:20543847
- Ercc1 (excision repair cross-complementing rodent repair deficiency, complementation group 1): ISO from CTD PMID:19956886
- Ercc4 (excision repair cross-complementing rodent repair deficiency, complementation group 4): ISO from CTD PMID:19956886
- Fgf9 (fibroblast growth factor 9): ISO from CTD PMID:33172093
- Gstm1 (glutathione S-transferase, mu 1): ISO PMID:18162130
- Kitl (kit ligand): ISO from CTD PMID:19483681
- Klk10 (kallikrein related-peptidase 10): ISO PMID:11920956
- Mgmt (O-6-methylguanine-DNA methyltransferase): ISO PMID:12483540
- Pcna (proliferating cell nuclear antigen): disease progression, ISO PMID:7474604
- Plaat3 (phospholipase A and acyltransferase 3): ISO PMID:11526504
- Rnf4 (ring finger protein 4): ISO PMID:14644130
- Smad1 (SMAD family member 1): IAGP PMID:17967875
- Smad5 (SMAD family member 5): IAGP PMID:17967875

Further genes annotated to more specific terms (188):
Klhl1, Arid5b, Thoc5, Elp5, Vars2, Atp2a1, Dazl, Lonp1, Dnaja1, Cacybp, Slc16a9, Ift81, Camsap3, Prdm14, Tcf19, Fgfr3, Birc5, Fgd4, Mlkl, Bcl10, Zar1l, Otub1, Trip12, Birc3, Rad51ap1,
Pde2a, Snrpa1, Obscn, Ddx54, Muc17, Scn7a, Ddx6, Fancm, Marf1, Eif6, Exosc10, Myd88, Tbc1d15, Kdm5b, Zyg11a, Aldh7a1, Eif2s2, Med23, Fcgr4, Ik, Gcnt1, Sycp1, Stau2, Usp9x, Uba3,
Otop1, Heatr3, Pkmyt1, Auts2, Chd1, Atp11c, Kdm3b, Dus3l, Chaf1a, Birc2, Ciao1, Cdc123, Hacl1, Dpy19l2, Fubp1, Myo3a, Kit, Eif4b, Atg4b, Akt2, Zpbp, Rnf19b, Zc3h7a, Ddb1, Fggy,
Slc39a7, Rfwd3, Hsp90ab1, Ntng1, Gnas, Tead2, Mmp2, Ace, Neb, Hgf, Klhdc4, Ptcd3, Itgb4, Gsto1, Dmd, Ergic2, Troap, Zfp384, Myom3, Mad1l1, Cp, Mfn2, Usp34, Smarcad1, Cul2,
Pitx1, Dicer1, Naip2, Trmu, Cd109, CK137956, Dgkz, Tusc3, Birc6, Tectb, Vps72, Trdmt1, Il2rb, Med12, Ptpn11, Cct2, Vangl1, Dis3l, Rps23, Lrch4, B3galt5, Nup62cl, 1700034J05Rik, Engase, Fn1,
Gabrr1, Prodh, Tox4, Ero1b, Nipbl, Slco1b2, Tpgs2, Stk11, Icosl, Sat1, Zwilch, R3hcc1l, Dcun1d1, Selenoi, Lama1, Rgs4, Dennd3, C1s1, Rptor, Grip2, Recql4, Fyb1, Gstp1, Pou5f1, Ppp1r10,
Hpgds, Haus6, Akt1, Dnm2, Slc35e1, Itgae, Ncapd2, Macf1, Il17rb, Parp6, Mia2, Tert, Pola1, Nptxr, Prkd3, Arl5c, Apbb2, Fcgrt, Osgin2, Slc35b4, Tdg, Alox12b, Mdc1, Irak1, Spam1,
Vhl, Alox5, Pgam5, Mindy3, Mertk, Slc9a6, Mif4gd, Abcc5, Cchcr1, Tenm3, Arpc1a, Sall4, Ddx47
